Organism: Homo sapiens
Source: Harmonizome dataset Reactome Pathways 2014
Set type: pathway

Genes (100):
- AGO3 (argonaute RISC catalytic component 3)
- FGF16 (fibroblast growth factor 16)
- PDGFRB (platelet derived growth factor receptor beta)
- PDGFRA (platelet derived growth factor receptor alpha)
- CD86 (CD86 molecule)
- NRG3 (neuregulin 3)
- EREG (epiregulin)
- GRB2 (growth factor receptor bound protein 2)
- PDGFB (platelet derived growth factor subunit B)
- FGF22 (fibroblast growth factor 22)
- FYN (FYN proto-oncogene, Src family tyrosine kinase)
- PTEN (phosphatase and tensin homolog)
- FOXO3 (forkhead box O3)
- TRAT1 (T cell receptor associated transmembrane adaptor 1)
- FGF3 (fibroblast growth factor 3)
- FGF19 (fibroblast growth factor 19)
- HBEGF (heparin binding EGF like growth factor)
- PIK3CA (phosphatidylinositol-4,5-bisphosphate 3-kinase catalytic subunit alpha)
- FGF18 (fibroblast growth factor 18)
- IRS1 (insulin receptor substrate 1)
- FOXO4 (forkhead box O4)
- PDPK1 (3-phosphoinositide dependent protein kinase 1)
- FGF10 (fibroblast growth factor 10)
- FOXO1 (forkhead box O1)
- GSK3B (glycogen synthase kinase 3 beta)
- PIK3CD (phosphatidylinositol-4,5-bisphosphate 3-kinase catalytic subunit delta)
- GAB1 (GRB2 associated binding protein 1)
- KL (klotho)
- PIK3R2 (phosphoinositide-3-kinase regulatory subunit 2)
- EGF (epidermal growth factor)
- MIR26A2 (microRNA 26a-2)
- NRG2 (neuregulin 2)
- CDKN1B (cyclin dependent kinase inhibitor 1B)
- PDGFA (platelet derived growth factor subunit A)
- MDM2 (MDM2 proto-oncogene)
- CDKN1A (cyclin dependent kinase inhibitor 1A)
- MOV10 (Mov10 RNA helicase)
- PHLPP1 (PH domain and leucine rich repeat protein phosphatase 1)
- FGF2 (fibroblast growth factor 2)
- VAV1 (vav guanine nucleotide exchange factor 1)
- TNRC6B (trinucleotide repeat containing adaptor 6B)
- LCK (LCK proto-oncogene, Src family tyrosine kinase)
- EGFR (epidermal growth factor receptor)
- ERBB2 (erb-b2 receptor tyrosine kinase 2)
- FGF17 (fibroblast growth factor 17)
- FGF7 (fibroblast growth factor 7)
- ERBB3 (erb-b2 receptor tyrosine kinase 3)
- FGFR2 (fibroblast growth factor receptor 2)
- KLB (klotho beta)
- NRG4 (neuregulin 4)
- FGF9 (fibroblast growth factor 9)
- AGO1 (argonaute RISC component 1)
- NR4A1 (nuclear receptor subfamily 4 group A member 1)
- KIT (KIT proto-oncogene, receptor tyrosine kinase)
- AKT1 (AKT serine/threonine kinase 1)
- AGO2 (argonaute RISC catalytic component 2)
- MTOR (mechanistic target of rapamycin kinase)
- MLST8 (MTOR associated protein MLST8)
- PHLPP2 (PH domain and leucine rich repeat protein phosphatase 2)
- TNRC6A (trinucleotide repeat containing adaptor 6A)
- CASP9 (caspase 9)
- FGFR3 (fibroblast growth factor receptor 3)
- CD80 (CD80 molecule)
- FGFR1 (fibroblast growth factor receptor 1)
- PTPN11 (protein tyrosine phosphatase non-receptor type 11)
- FGF5 (fibroblast growth factor 5)
- FGFR4 (fibroblast growth factor receptor 4)
- ERBB4 (erb-b2 receptor tyrosine kinase 4)
- MIR26A1 (microRNA 26a-1)
- TNRC6C (trinucleotide repeat containing adaptor 6C)
- FGF8 (fibroblast growth factor 8)
- NRG1 (neuregulin 1)
- PIK3R1 (phosphoinositide-3-kinase regulatory subunit 1)
- AKT3 (AKT serine/threonine kinase 3)
- RICTOR (RPTOR independent companion of MTOR complex 2)
- FGF1 (fibroblast growth factor 1)
- FGF4 (fibroblast growth factor 4)
- AKT1S1 (AKT1 substrate 1)
- CREB1 (cAMP responsive element binding protein 1)
- FGF6 (fibroblast growth factor 6)
- CD28 (CD28 molecule)
- FGF20 (fibroblast growth factor 20)
- CD19 (CD19 molecule)
- BAD (BCL2 associated agonist of cell death)
- MAPKAP1 (MAPK associated protein 1)
- FRS2 (fibroblast growth factor receptor substrate 2)
- CHUK (component of inhibitor of nuclear factor kappa B kinase complex)
- AGO4 (argonaute RISC component 4)
- GSK3A (glycogen synthase kinase 3 alpha)
- IRS2 (insulin receptor substrate 2)
- RPS6KB2 (ribosomal protein S6 kinase B2)
- KITLG (KIT ligand)
- TSC2 (TSC complex subunit 2)
- FGF23 (fibroblast growth factor 23)
- BTC (betacellulin)
- PIK3R3 (phosphoinositide-3-kinase regulatory subunit 3)
- AKT2 (AKT serine/threonine kinase 2)
- PIK3CB (phosphatidylinositol-4,5-bisphosphate 3-kinase catalytic subunit beta)
- THEM4 (thioesterase superfamily member 4)
- TRIB3 (tribbles pseudokinase 3)

Set: PIP3 activates AKT signaling
Link: http://www.reactome.org/PathwayBrowser/#/R-HSA-1257604
